Gene list: abnormal hippocampus region morphology
Species: Mus musculus (genes given as human orthologs)
Database: Harmonizome dataset MPO Gene-Phenotype Associations
Description: any structural anomaly of a part or parts of the hippocampus that have a particular function (Mammalian Phenotype Ontology, MP_0008262)
Link: http://www.informatics.jax.org/searches/Phat.cgi?id=MP:0008262
Set type: phenotype
Association: gene-phenotype associations from phenotyping studies of knockout mice
Measurement: association by various assays depending on phenotype

Genes (39):
ABCB1, ABI2, AGTR2, ARX, CAV1, CD81, CLSTN3, CTNND1, DAB1, DCX, DPYSL4, EIF4EBP2, GABBR2, GABRA5, GDI1, GRIA2, HDAC2, LEF1, LMX1A, MAN2B1, MAPT, MECP2, NCAM1, NEUROD1, NFIB,
NFIX, NPC1, PRNP, PTPN6, RELN, RGS2, SLC1A2, SNAP25, SOX11, SS18L1, TLR3, TNR, TP73, TRIB2
